Organism: Xenopus laevis
Source: Gene Ontology annotations
Aspect: biological process
Evidence codes: IEA electronic annotation; ISS sequence or structural similarity

Genes annotated directly (3):
- aasdhppt.S (aminoadipate-semialdehyde dehydrogenase-phosphopantetheinyl transferase S homeolog): acts upstream of or within, ISS
- mms19.L (MMS19 homolog, cytosolic iron-sulfur assembly component L homeolog): acts upstream of or within, IEA; ISS
- tesc.L (tescalcin L homeolog): acts upstream of or within, ISS

Genes annotated directly: acts upstream of or within, IEA (17):
afg3l1.S, afg3l2.L, bola2B.L, casp10.L, casp10.S, casp3.2.S, casp7.L, casp8.L, ciao2a.L, ciao2b.L, ciao2b.S, lmf1.L, lmf2.L, tspan15.L, tspan15.S, tspan33.L, tspan33.S

Further genes annotated to more specific terms (167):
aph1a.L, aph1a.S, calr.L, calr.S, calr3.L, canx.L, canx.S, casp1.L, casp1.S, cct2.L, cct2.S, cct3.S, cct4.L, cct4.S, cct5.S, cct6a.L, cct6a.S, cct7.L, cct7.S, cct8.L, cct8.S, cdc37.S, clgn.L, clgn.S, clpx.L,
clpx.S, corin.L, corin.S, cwc27.S, ddi2.L, dhh.L, dhh.S, dhps.L, dhps.S, dnaja1.L, dnaja1.S, dnaja2.L, dnaja2.S, dnaja3.L, dnaja3.S, dnaja4.2.S, dnaja4.L, dnajb1.L, dnajb11.L, dnajb11.S, dnajb13.S, dnajb14.S, dnajb4.L, dnajb4.S, dnajb5.L,
dnajb5.S, dnajc10.L, dnajc10.S, dnajc2.L, dnajc2.S, dnajc25.S, dohh.L, dpm1.L, dpm1.S, ero1a.L, furin.S, grpel1.L, grpel2.L, grpel2.S, hsp90aa1.L, hsp90ab1.S, hsp90b1.L, hsp90b1.S, hspa9.L, hspa9.S, hspd1.L, hspd1.S, hspe1.L, hspe1.S, ihh.L,
ihh.S, lias.S, lipt1.L, lipt2.S, lonp2.L, mesd.L, mesd.S, mkks.L, mppe1.L, myrf.L, naa20.S, naa50.S, ncstn.L, ncstn.S, nktr.L, nktr.S, pcsk2.L, pcsk2.S, pdrg1.S, pfdn1.L, pfdn1.S, pfdn4.L, pfdn4.S, pfdn5.L, pfdn5.S,
pfdn6.L, pfdn6.S, pgap2.L, pgap3.L, pgap4.L, piga.L, pigb.S, pigc.L, pigc.S, pigf.L, pigf.S, pigg.S, pigk.S, pigl.L, pigm.L, pign.S, pigo.L, pigp.L, pigq.L, pigq.S, pigs.L, pigt.L, pigu.L, pigw.S, pigx.L,
pisd.L, pisd.S, pisdl.L, plat.L, pmpca.L, pmpca.S, pmpcb.L, pmpcb.S, ppia.L, ppia.S, ppib.L, ppib.S, ppic.L, ppie.L, ppif.L, ppig.L, ppig.S, ppih.L, ppil1.L, ppil2.S, ppil3.S, psen1.L, psen2.L, psen2.S, rce1.S,
scg5.L, selenof.L, selenof.S, shh.L, shh.S, sprtn.S, tbcd.L, tcp1.L, tcp1.S, trap1.L, trap1.S, tysnd1.L, vbp1.L, vbp1.S, yme1l1.L, yme1l1.S, zmpste24.L

GO term: protein maturation
Any process leading to the attainment of the full functional capacity of a protein.
Identifier: GO:0051604
Parent terms: is a protein metabolic process; part of gene expression
Child terms with annotated genes: protein folding (95); N-terminal protein amino acid acetylation (2); peptidyl-hypusine biosynthetic process (3); protein lipoylation (3); attachment of GPI anchor to protein (4); protein processing (38); CAAX-box protein maturation (2); GPI anchored protein biosynthesis (26)
